GO term: inositol 1,4,5 trisphosphate binding
Species: Canis lupus familiaris
Database: Gene Ontology annotations
Description: Binding to inositol 1,4,5 trisphosphate.
Identifier: GO:0070679
Synonyms: InsP3 binding; IP3 binding
Parent terms: is a anion binding; is a alcohol binding
Aspect: molecular function
Evidence codes: IBA biological aspect of ancestor; IEA electronic annotation

Genes annotated directly (1):
- ITPR2 (inositol 1,4,5-trisphosphate receptor type 2): enables, IEA; IBA

Genes annotated directly: enables, IBA; IEA (5):
- TRPC6 (transient receptor potential cation channel subfamily C member 6)
- TRPC4 (transient receptor potential cation channel subfamily C member 4)
- TRPC2 (transient receptor potential cation channel subfamily C member 2)
- TRPC7 (transient receptor potential cation channel subfamily C member 7)
- TRPC5 (transient receptor potential cation channel subfamily C member 5)

Genes annotated directly: enables, IEA (5):
ITPR1, ITPR3, PLCL2, TRPC1, TRPC3
